Organism: Homo sapiens
Source: GenCC gene-disease validity submissions

Genes (1):
- INTU (inturned planar cell polarity protein): definitive (autosomal recessive, ClinGen) PMID:20067783 PMID:22935613

Disease: INTU-related skeletal ciliopathy
Identifier: MONDO:1060154
